Organism: Homo sapiens
Source: Enrichr library Jensen COMPARTMENTS
Set type: proteins located in a subcellular compartment
Resource: http://compartments.jensenlab.org/

Genes (11):
BEST2, CFB, CFTR, IL10, LGALS3, MUC2, PIGR, PLAUR, REG3A, REG3G, TLR5

Gene list: Outer mucus layer
